Organism: Homo sapiens
Source: Harmonizome dataset GeneRIF Biological Term Annotations
Set type: biological term
Association: gene-biological term associations from literature-supported statements describing functions of genes
Measurement: association by literature curation

Genes (12):
- FCGR3B (Fc gamma receptor IIIb)
- SELPLG (selectin P ligand)
- F11R (F11 receptor)
- FCGR3A (Fc gamma receptor IIIa)
- ALCAM (activated leukocyte cell adhesion molecule)
- CCR2 (C-C motif chemokine receptor 2)
- TLR4 (toll like receptor 4)
- TNF (tumor necrosis factor)
- IL6 (interleukin 6)
- SELP (selectin P)
- CCL2 (C-C motif chemokine ligand 2)
- CD14 (CD14 molecule)

Set: cd14cd16
